Organism: Homo sapiens
Source: Harmonizome dataset HPO Gene-Disease Associations
Set type: phenotype
Association: gene-phenotype associations by mapping disease genes to disease phenotypes
Measurement: association by data aggregation

Genes (34):
- VAPB (VAMP associated protein B and C)
- ASAH1 (N-acylsphingosine amidohydrolase 1)
- AIFM1 (apoptosis inducing factor mitochondria associated 1)
- VRK1 (VRK serine/threonine kinase 1)
- KIF1C (kinesin family member 1C)
- PSAP (prosaposin)
- PFN1 (profilin 1)
- SMN1 (survival of motor neuron 1, telomeric)
- CHMP2B (charged multivesicular body protein 2B)
- ATXN3 (ataxin 3)
- ANO10 (anoctamin 10)
- ELOVL4 (ELOVL fatty acid elongase 4)
- SLC52A3 (solute carrier family 52 member 3)
- LRSAM1 (leucine rich repeat and sterile alpha motif containing 1)
- UBA1 (ubiquitin like modifier activating enzyme 1)
- SOD1 (superoxide dismutase 1)
- VCP (valosin containing protein)
- HSPB1 (heat shock protein family B (small) member 1)
- SH3TC2 (SH3 domain and tetratricopeptide repeats 2)
- NOP56 (NOP56 ribonucleoprotein)
- FUS (FUS DNA/RNA binding protein)
- SLC52A2 (solute carrier family 52 member 2)
- TFG (trafficking from ER to golgi regulator)
- HINT1 (histidine triad nucleotide binding protein 1)
- TSPYL1 (TSPY like 1)
- PNPLA2 (patatin like domain 2, triacylglycerol lipase)
- OPTN (optineurin)
- HEXB (hexosaminidase subunit beta)
- BICD2 (BICD cargo adaptor 2)
- ATXN2 (ataxin 2)
- AR (androgen receptor)
- FBXO38 (F-box protein 38)
- RMND1 (required for meiotic nuclear division 1 homolog)
- GLA (galactosidase alpha)

Set: fasciculations
Fasciculations are observed as small, local, involuntary muscle contractions (twitching) visible under the skin. Fasciculations result from increased irritability of an axon (which in turn is often a manifestation of disease of a motor neuron). This leads to sporadic discharges of all the muscle fibers controlled by the axon in isolation from other motor units. (Human Phenotype Ontology, HP_0002380)
Link: http://compbio.charite.de/hpoweb/showterm?id=HP:0002380
